microRNA set: RTFDC1
Species: Homo sapiens
Database: miEAA, NPInter precursor

microRNAs (4):
hsa-mir-137, hsa-mir-148a, hsa-mir-148b, hsa-mir-98
